microRNA set: ACCCUGU
Species: Homo sapiens
Database: miEAA, miRBase Seed family mature

microRNAs (2):
- hsa-miR-10b-5p
- hsa-miR-10a-5p
